Organism: Schizosaccharomyces pombe
Source: PomBase single-locus phenotype annotations

Genes whose perturbation gives this phenotype (269):
- pdk1: pdk1delta (deletion, cell growth assay) PMID:37787768
- rrp8: rrp8delta (deletion, cell growth assay) PMID:37787768
- hal4: hal4delta (deletion, cell growth assay) PMID:15821139
- mtl2: mtl2delta (deletion, cell growth assay) PMID:23907979
- mug113: mug113delta (deletion, cell growth assay) PMID:37787768
- ire1: ire1delta (deletion, cell growth assay) PMID:15821139
- cwf14: cwf14delta (deletion, cell growth assay) PMID:37787768
- SPOM_SPNCRNA.399: SPNCRNA.399+ (wild_type, Overexpression, cell growth assay) PMID:34984977
- hit1: hit1delta (deletion, cell growth assay) PMID:37787768
- lam3: lam3delta (deletion, cell growth assay) PMID:27168121
- cid14: cid14delta (deletion, cell growth assay) PMID:37787768
- atp2: atp2delta (deletion, cell growth assay) PMID:37787768
- pvg2: pvg2delta (deletion, cell growth assay) PMID:37787768
- atp17: atp17delta (deletion, cell growth assay) PMID:37787768
- ctu1: ctu1delta (deletion, cell growth assay) PMID:37787768
- ppk30: ppk30delta (deletion, cell growth assay) PMID:15821139
- ies6: ies6delta (deletion, cell growth assay) PMID:37787768
- pan3: pan3delta (deletion, cell growth assay) PMID:37787768
- emc6: emc6delta (deletion, cell growth assay) PMID:37787768
- ppk3: ppk3delta (deletion, cell growth assay) PMID:15821139
- hhp1: hhp1delta (deletion, cell growth assay) PMID:15821139
- myo52: myo52delta (deletion, cell growth assay) PMID:37787768
- chp1: chp1delta (deletion, cell growth assay) PMID:37787768
- vps66: vps66delta (deletion, cell growth assay) PMID:37787768
- elp3: elp3delta (deletion, cell growth assay) PMID:34984977; elp3delta (deletion, cell growth assay) PMID:22768388
- cbs2: cbs2delta (deletion, cell growth assay) PMID:37787768
- ppk1: ppk1delta (deletion, cell growth assay) PMID:15821139
- oca8: oca8delta (deletion, cell growth assay) PMID:37787768
- rcd1: rcd1delta (deletion, cell growth assay) PMID:37787768
- meu29: meu29delta (deletion, cell growth assay) PMID:37787768
- nbs1: nbs1delta (deletion, cell growth assay) PMID:37787768
- cek1: cek1delta (deletion, cell growth assay) PMID:15821139
- tfs1 (transcription elongation factor Tfs1): tfs1delta (deletion, cell growth assay) PMID:34984977
- ppk29: ppk29delta (deletion, cell growth assay) PMID:15821139
- rex1: rex1delta (deletion, cell growth assay) PMID:37787768
- rpl4301: rpl4301delta (deletion, cell growth assay) PMID:37787768
- med18: med18delta (deletion, cell growth assay) PMID:37787768
- mub1: mub1delta (deletion, cell growth assay) PMID:37787768
- rgp1: rgp1delta (deletion, cell growth assay) PMID:37787768
- SPOM_SPAC13C5.05C: SPAC13C5.05cdelta (deletion, cell growth assay) PMID:37787768
- rps1201: rps1201delta (deletion, cell growth assay) PMID:37787768
- omh5: omh5delta (deletion, cell growth assay) PMID:37787768
- ght5: ght5delta (deletion, cell growth assay) PMID:37787768
- moe1: moe1delta (deletion, cell growth assay) PMID:34984977
- ura5: ura5delta (deletion, cell growth assay) PMID:37787768
- sbh1 (translocon beta subunit Sbh1): sbh1delta (deletion, cell growth assay) PMID:37787768
- cox17: cox17delta (deletion, cell growth assay) PMID:37787768
- wee1: wee1delta (deletion, cell growth assay) PMID:15821139
- acp2: acp2delta (deletion, cell growth assay) PMID:37787768
- zip2 (zinc transporter): zip2delta (deletion, cell growth assay) PMID:37787768
- pom1: pom1delta (deletion, cell growth assay) PMID:15821139
- cds1: cds1delta (deletion, cell growth assay) PMID:15821139
- sur2: sur2delta (deletion, cell growth assay) PMID:37787768
- pph3: pph3delta (deletion, cell growth assay) PMID:37787768
- SPOM_SPAC1F12.10C: SPAC1F12.10cdelta (deletion, cell growth assay) PMID:37787768
- spo9: spo9delta (deletion, cell growth assay) PMID:37787768
- ctu2: ctu2delta (deletion, cell growth assay) PMID:37787768
- liz1: liz1delta (deletion, cell growth assay) PMID:37787768
- SPOM_SPAC186.07C: SPAC186.07cdelta (deletion, cell growth assay) PMID:37787768
- sec67: sec67delta (deletion, cell growth assay) PMID:37787768
- ade2: ade2delta (deletion, cell growth assay) PMID:37787768
- SPOM_SPNCRNA.720: SPNCRNA.720+ (wild_type, Overexpression, cell growth assay) PMID:34984977
- pka1: pka1delta (deletion, cell growth assay) PMID:15821139
- rpp102: rpp102delta (deletion, cell growth assay) PMID:37787768
- spo5: spo5delta (deletion, cell growth assay) PMID:37787768
- dsc2: dsc2delta (deletion, cell growth assay) PMID:37787768
- vtc4 (transporter chaperone complex subunit vtc4): vtc4delta (deletion, cell growth assay) PMID:37787768
- spc2: spc2delta (deletion, cell growth assay) PMID:37787768
- wis1: wis1delta (deletion, cell growth assay) PMID:15821139
- rud3: rud3delta (deletion, cell growth assay) PMID:37787768
- erg4: erg4delta (deletion, cell growth assay) PMID:1320960
- pub1: pub1delta (deletion, cell growth assay) PMID:37787768
- elp1: elp1delta (deletion, cell growth assay) PMID:34984977
- rng10: rng10delta (deletion, cell growth assay) PMID:27168121
- bst1: bst1delta (deletion, cell growth assay) PMID:37787768
- hob3: hob3delta (deletion, cell growth assay) PMID:37787768
- pdr16: pdr16delta (deletion, cell growth assay) PMID:37787768
- pmp1: pmp1delta (deletion, cell growth assay) PMID:37787768
- csk1: csk1delta (deletion, cell growth assay) PMID:15821139; csk1delta (deletion, cell growth assay) PMID:37787768
- cox4: cox4delta (deletion, cell growth assay) PMID:37787768
- ppk32: ppk32delta (deletion, cell growth assay) PMID:15821139
- rav1: rav1delta (deletion, cell growth assay) PMID:37787768
- rps2802: rps2802delta (deletion, cell growth assay) PMID:37787768
- pfa5: pfa5delta (deletion, cell growth assay) PMID:37787768
- pan2: pan2delta (deletion, cell growth assay) PMID:37787768
- ppk27: ppk27delta (deletion, cell growth assay) PMID:15821139
- rps1101: rps1101delta (deletion, cell growth assay) PMID:37787768
- pck1: pck1delta (deletion, cell growth assay) PMID:15821139
- kin1: kin1delta (deletion, cell growth assay) PMID:37787768; kin1delta (deletion, cell growth assay) PMID:15821139; kin1delta (deletion, cell growth assay) PMID:20624220
- fim1: fim1delta (deletion, cell growth assay) PMID:27168121
- lcf2: lcf2delta (deletion, cell growth assay) PMID:37787768
- wsp1: wsp1delta (deletion, cell growth assay) PMID:37787768
- gtr1: gtr1delta (deletion, cell growth assay) PMID:37787768
- git1: git1delta (deletion, cell growth assay) PMID:37787768
- coq4: coq4delta (deletion, cell growth assay) PMID:37787768
- ime4: ime4delta (deletion, cell growth assay) PMID:37787768
- cch1: cch1delta (deletion, cell growth assay) PMID:37787768
- cmk2: cmk2delta (deletion, cell growth assay) PMID:15821139
- ccq1: ccq1delta (deletion, cell growth assay) PMID:37787768
- ric1: ric1delta (deletion, cell growth assay) PMID:37787768
- ppk38: ppk38delta (deletion, cell growth assay) PMID:15821139
- elp6: elp6delta (deletion, cell growth assay) PMID:34984977
- sft1: sft1delta (deletion, cell growth assay) PMID:37787768
- mtx1: mtx1delta (deletion, cell growth assay) PMID:37787768
- cbp1: cbp1delta (deletion, cell growth assay) PMID:37787768
- tpp1: tpp1delta (deletion, cell growth assay) PMID:34984977
- arg6: arg6delta (deletion, cell growth assay) PMID:37787768
- rpl1902: rpl1902delta (deletion, cell growth assay) PMID:37787768
- ryh1: ryh1delta (deletion, cell growth assay) PMID:37787768
- emc7: emc7delta (deletion, cell growth assay) PMID:37787768
- dip1: dip1delta (deletion, cell growth assay) PMID:37787768
- flx1: flx1delta (deletion, cell growth assay) PMID:37787768
- ubi1: ubi1delta (deletion, cell growth assay) PMID:37787768
- vps71 (Swr1 complex histone chaperone module subunit Vps71): vps71delta (deletion, cell growth assay) PMID:37787768
- tif308: tif308delta (deletion, cell growth assay) PMID:34984977
- fab1 (1-phosphatidylinositol-3-phosphate 5-kinase Fab1): fab1delta (deletion, cell growth assay) PMID:37787768
- dre4: dre4delta (deletion, cell growth assay) PMID:37787768
- rlc1: rlc1delta (deletion, cell growth assay) PMID:37787768
- hrr1 (helicase Hrr1): hrr1delta (deletion, cell growth assay) PMID:37787768
- gpd2: gpd2delta (deletion, cell growth assay) PMID:34984977
- dsc1: dsc1delta (deletion, cell growth assay) PMID:37787768
- vta1: vta1delta (deletion, cell growth assay) PMID:34984977
- arg12: arg12delta (deletion, cell growth assay) PMID:37787768
- for3: for3delta (deletion, cell growth assay) PMID:37787768
- SPOM_SPAP8A3.07C (phospho-2-dehydro-3-deoxyheptonate aldolase): aro3delta (deletion, cell growth assay) PMID:37787768
- ogm4: ogm4delta (deletion, cell growth assay) PMID:37787768
- pop2: pop2delta (deletion, cell growth assay) PMID:37787768
- prz1: prz1delta (deletion, cell growth assay) PMID:37787768
- iec1: iec1delta (deletion, cell growth assay) PMID:37787768
- mas5: mas5delta (deletion, cell growth assay) PMID:37787768
- dnt1 (nucleolar protein Dnt1): dnt1delta (deletion, cell growth assay) PMID:37787768
- isu1: isu1delta (deletion, cell growth assay) PMID:37787768
- SPOM_SPNCRNA.1501: SPNCRNA.1501(1098-2471) (partial_nucleotide_deletion, Overexpression, cell growth assay) PMID:34984977
- gto1: gto1delta (deletion, cell growth assay) PMID:37787768
- rpl1101: rpl1101delta (deletion, cell growth assay) PMID:37787768
- pef1: pef1delta (deletion, cell growth assay) PMID:15821139
- SPOM_SPNCRNA.1154: SPNCRNA.1154+ (wild_type, Overexpression, cell growth assay) PMID:34984977
- trm61 (tRNA (m1A) methyltransferase complex catalytic subunit Trm61): trm61delta (deletion, cell growth assay) PMID:37787768
- rhp14 (DNA repair protein): rhp14delta (deletion, cell growth assay) PMID:37787768
- arv1: arv1delta (deletion, cell growth assay) PMID:37787768
- new20: new20delta (deletion, cell growth assay) PMID:37787768
- hri1: hri1delta (deletion, cell growth assay) PMID:15821139
- lkh1: lkh1delta (deletion, cell growth assay) PMID:15821139
- rps23: rps23delta (deletion, cell growth assay) PMID:37787768
- fsf1: fsf1delta (deletion, cell growth assay) PMID:37787768
- hri2: hri2delta (deletion, cell growth assay) PMID:15821139
- SPOM_SPAC1805.14: SPAC1805.14delta (deletion, cell growth assay) PMID:37787768
- maa1: maa1delta (deletion, cell growth assay) PMID:37787768
- sdc1: sdc1delta (deletion, cell growth assay) PMID:37787768
- wis4: wis4delta (deletion, cell growth assay) PMID:15821139
- SPOM_SPAC9G1.07: SPAC9G1.07delta (deletion, cell growth assay) PMID:37787768
- gad8: gad8delta (deletion, cell growth assay) PMID:15821139
- ipk1: ipk1delta (deletion, cell growth assay) PMID:37787768
- mrs2: mrs2delta (deletion, cell growth assay) PMID:37787768
- SPOM_SPCC594.04C: SPCC594.04cdelta (deletion, cell growth assay) PMID:37787768
- rdl2: rdl2delta (deletion, cell growth assay) PMID:34984977
- sre2: sre2delta (deletion, cell growth assay) PMID:37787768
- csm1: csm1delta (deletion, cell growth assay) PMID:37787768
- mde3: mde3delta (deletion, cell growth assay) PMID:15821139
- rps1602: rps1602delta (deletion, cell growth assay) PMID:37787768
- art1 (arrestin-related substrate adaptor for RhoGEF, Art1): art1delta (deletion, cell growth assay) PMID:37787768
- frp1: frp1delta (deletion, cell growth assay) PMID:37787768
- pdi5: pdi5delta (deletion, cell growth assay) PMID:37787768
- omh3: omh3delta (deletion, cell growth assay) PMID:19054127
- SPOM_SPCC1494.08C: SPCC1494.08cdelta (deletion, cell viability assay) PMID:34984977
- atg44: atg44delta (deletion, cell growth assay) PMID:37787768
- myo1: myo1delta (deletion, cell growth assay) PMID:37787768
- SPOM_SPBC1778.09: SPBC1778.09delta (deletion, cell growth assay) PMID:37787768
- paf1 (RNA polymerase II-associated Paf1 complex protein): paf1delta (deletion, cell growth assay) PMID:37787768
- rps801: rps801delta (deletion, cell growth assay) PMID:37787768
- dbp7: dbp7delta (deletion, cell growth assay) PMID:37787768
- cdk11: cdk11delta (deletion, cell growth assay) PMID:15821139
- SPOM_SPAC6F6.13C: SPAC6F6.13cdelta (deletion, cell growth assay) PMID:34984977
- shd1: shd1delta (deletion, cell growth assay) PMID:37787768
- alg3: alg3delta (deletion, cell growth assay) PMID:37787768
- new25: new25delta (deletion, cell growth assay) PMID:37787768
- alm1: alm1delta (deletion, cell growth assay) PMID:37787768
- cdr1: cdr1delta (deletion, cell growth assay) PMID:37787768
- raf1: raf1delta (deletion, cell growth assay) PMID:37787768
- pht1: pht1delta (deletion, cell growth assay) PMID:37787768
- yam8: yam8delta (deletion, cell growth assay) PMID:37787768
- rpl15: rpl15delta (deletion, cell growth assay) PMID:37787768
- gsk3: gsk3delta (deletion, cell growth assay) PMID:15821139
- yta12: yta12delta (deletion, cell growth assay) PMID:37787768
- rad24: rad24delta (deletion, cell growth assay) PMID:37787768
- rps002: rps002delta (deletion, cell growth assay) PMID:37787768
- tah18: tah18delta (deletion, cell growth assay) PMID:37787768
- asp1: asp1delta (deletion, cell growth assay) PMID:37787768
- pmd1: pmd1delta (deletion, cell growth assay) PMID:37787768
- dsc3 (protein dsc3): dsc3delta (deletion, cell growth assay) PMID:37787768
- ppk26: pan302delta (deletion, cell growth assay) PMID:37787768; pan302delta (deletion, cell growth assay) PMID:15821139
- apm3: apm3delta (deletion, cell growth assay) PMID:37787768
- plb1: plb1-98 (amino_acid_mutation, Not assayed or wild type, cell growth assay) PMID:38424265; plb1delta (deletion, cell growth assay) PMID:38424265
- SPOM_SPAC227.17C: rea1delta (deletion, cell growth assay) PMID:37787768
- bot1: bot1delta (deletion, cell growth assay) PMID:34984977
- SPOM_SPCC825.01: SPCC825.01delta (deletion, cell growth assay) PMID:37787768
- sty1: sty1delta (deletion, cell growth assay) PMID:15821139
- tip1: tip1delta (deletion, cell growth assay) PMID:37787768
- cnx1: cnx1-smini (partial_amino_acid_deletion, Not assayed or wild type, cell growth assay) PMID:17230581
- set1: set1delta (deletion, cell growth assay) PMID:37787768
- SPOM_SPAC1B3.20: SPAC1B3.20delta (deletion, cell growth assay) PMID:37787768
- swd22 (Set1C-histone-H3K4 methyltransferase complex subunit Swd2): swd22delta (deletion, cell growth assay) PMID:37787768
- atf1 (Atf-CREB family transcription factor Atf1): atf1delta (deletion, cell growth assay) PMID:37787768
- nem1: nem1delta (deletion, cell growth assay) PMID:37787768
- spt6: spt6delta (deletion, cell growth assay) PMID:37787768
- sal3: sal3delta (deletion, cell growth assay) PMID:37787768
- uro1: uro1delta (deletion, cell growth assay) PMID:37787768
- SPOM_SPAC27E2.11C: SPAC27E2.11cdelta (deletion, cell growth assay) PMID:37787768
- och1: och1delta (deletion, cell growth assay) PMID:27168121
- cox19 (Cu chaperone): cox19delta (deletion, cell growth assay) PMID:37787768
- rei1 (ribosome biogenesis protein): rei1delta (deletion, cell growth assay) PMID:37787768
- eme1: eme1delta (deletion, cell growth assay) PMID:37787768
- toe1: toe1delta (deletion, cell growth assay) PMID:37787768
- pmk1: pmk1delta (deletion, cell growth assay) PMID:15821139
- aal1: aal1+ (wild_type, Overexpression, cell growth assay) PMID:34984977
- rbd2: rbd2delta (deletion, cell growth assay) PMID:37787768
- SPOM_SPAC2H10.01: SPAC2H10.01delta (deletion, cell growth assay) PMID:37787768
- elp2 (elongator complex subunit Elp2): elp2delta (deletion, cell growth assay) PMID:37787768
- prt1: prt1delta (deletion, cell growth assay) PMID:37787768
- ade7: ade7delta (deletion, cell growth assay) PMID:37787768
- ppk15 (serine/threonine protein kinase Ppk15): ppk15delta (deletion, cell growth assay) PMID:15821139
- alp14: alp14delta (deletion, cell growth assay) PMID:37787768
- hap2: hap2delta (deletion, cell growth assay) PMID:37787768
- abz2: abz2delta (deletion, cell growth assay) PMID:37787768
- omh6 (alpha-1,2-mannosyltransferase Omh6): omh6delta (deletion, cell growth assay) PMID:27168121; omh6delta (deletion, cell growth assay) PMID:19054127
- nem2: nem2delta (deletion, cell growth assay) PMID:37787768
- dbl2: dbl2delta (deletion, cell growth assay) PMID:34984977
- erp2: erp2delta (deletion, cell growth assay) PMID:37787768
- cki3: cki3delta (deletion, cell growth assay) PMID:15821139
- tor1: tor1delta (deletion, cell growth assay) PMID:34984977
- SPOM_SPAC8E11.05C: laa2delta (deletion, cell growth assay) PMID:37787768
- ppr8: ppr8delta (deletion, cell growth assay) PMID:37787768
- ypa1: ypa1delta (deletion, cell growth assay) PMID:37787768
- atg24: atg24delta (deletion, cell growth assay) PMID:37787768
- ago1: ago1delta (deletion, cell growth assay) PMID:37787768
- SPOM_SPNCRNA.189: SPNCRNA.189delta (deletion, cell viability assay) PMID:34984977
- smi1: smi1-1 (amino_acid_mutation, Not assayed or wild type, cell growth assay) PMID:34910579
- nse5: nse5delta (deletion, cell growth assay) PMID:37787768
- spo4: spo4delta (deletion, cell growth assay) PMID:15821139
- trm10: trm10delta (deletion, cell growth assay) PMID:37787768
- pvg5: pvg5delta (deletion, cell growth assay) PMID:37787768
- mim1: mim1delta (deletion, cell growth assay) PMID:37787768
- rps3002: rps3002delta (deletion, cell growth assay) PMID:37787768
- brl2: brl2delta (deletion, cell growth assay) PMID:37787768
- mph1: mph1delta (deletion, cell growth assay) PMID:15821139
- med6: med6delta (deletion, cell growth assay) PMID:37787768
- rpl39: rpl39delta (deletion, cell growth assay) PMID:37787768
- trm734: trm734delta (deletion, cell growth assay) PMID:37787768
- cyt1: cyt1delta (deletion, cell growth assay) PMID:37787768
- int6: int6delta (deletion, cell growth assay) PMID:37787768
- csx1: csx1delta (deletion, cell growth assay) PMID:37787768
- pvg3: pvg3delta (deletion, cell growth assay) PMID:37787768
- ckk2 (calcium/calmodulin-dependent (CaMKK) protein kinase kinase Ckk2/Ppk34): ckk2delta (deletion, cell growth assay) PMID:37787768; ckk2delta (deletion, cell growth assay) PMID:15821139
- srb10 (mediator complex cyclin-dependent protein kinase subunit Srb10): srb10delta (deletion, cell growth assay) PMID:15821139
- ppk22: ppk22delta (deletion, cell growth assay) PMID:15821139
- rpl801: rpl801delta (deletion, cell growth assay) PMID:37787768
- npr2: npr2delta (deletion, cell growth assay) PMID:37787768
- ilv3: ilv3delta (deletion, cell growth assay) PMID:37787768
- pck2: pck2delta (deletion, cell growth assay) PMID:15821139
- ppr7 (PPR repeat-containing protein Ppr7): ppr7delta (deletion, cell growth assay) PMID:37787768
- pib2: pib2delta (deletion, cell growth assay) PMID:34984977
- win1: win1delta (deletion, cell growth assay) PMID:15821139
- tpr1: tpr1delta (deletion, cell growth assay) PMID:37787768
- byr2: byr2delta (deletion, cell growth assay) PMID:15821139
- SPOM_SPBC1604.03C: SPBC1604.03cdelta (deletion, cell growth assay) PMID:37787768
- ppk18: ppk18delta (deletion, cell growth assay) PMID:15821139
- rpt2: mts2-1 (unknown, cell growth assay) PMID:21324894
- pabp: pabpdelta (deletion, cell growth assay) PMID:37787768
- pab1: pab1-4 (unknown, Not assayed or wild type, cell growth assay) PMID:20876564

Phenotype: sensitive to sodium dodecyl sulfate
A phenotype observed in the vegetative growth phase of the life cycle in which cells show increased sensitivity to sodium dodecyl sulfate (SDS). Cells stop growing (and may die) at a concentration of SDS that allows wild type cells to grow.
Identifier: FYPO:0000841
Synonyms: hypersensitive to sodium dodecyl sulfate; sensitive to SDS; sensitive to sodium dodecyl sulfate during vegetative growth; sensitive to sodium dodecyl sulphate
Parent terms: is a increased sensitivity to chemical during vegetative growth
